Disease: CINCA syndrome
Species: Danio rerio
Database: Alliance of Genome Resources disease annotations
Description: An autoimmune disease characterized by neonatal onset of cutaneous symptoms, chronic meningitis, and joint manifestations with recurrent fever and inflammation that has material basis in heterozygous mutation in the NLRP3 gene on chromosome 1q.
Identifier: DOID:0090029
Synonyms: CAPS3; chronic infantile neurological cutaneous and articular syndrome; chronic infantile neurological cutaneous articular syndrome; chronic infantile neurologic cutaneous and articular syndrome; chronic neurologic cutaneous and articular syndrome; CINCA
Parent terms: is a autosomal dominant disease; is a autoimmune disease; is a Cryopyrin-Associated Periodic Syndromes
Evidence codes: IEA electronic annotation

Associated genes (50):
- si:dkey-7i4.1 (si:dkey-7i4.1): implicated via orthology, IEA based on NLRP3 (Hsa)
- si:ch211-149a19.3 (si:ch211-149a19.3): implicated via orthology, IEA based on NLRP3 (Hsa), Nlrp3 (Mmu)
- si:ch73-24k9.2 (si:ch73-24k9.2): implicated via orthology, IEA based on NLRP3 (Hsa), Nlrp3 (Mmu)
- nlrc11 (NLR family, CARD domain containing 11): implicated via orthology, IEA based on NLRP3 (Hsa), Nlrp3 (Mmu)
- si:dkeyp-15a6.2 (si:dkeyp-15a6.2): implicated via orthology, IEA based on NLRP3 (Hsa), Nlrp3 (Mmu)
- si:ch211-196h16.5 (si:ch211-196h16.5): implicated via orthology, IEA based on NLRP3 (Hsa), Nlrp3 (Mmu)
- si:dkey-26m3.3 (si:dkey-26m3.3): implicated via orthology, IEA based on NLRP3 (Hsa), Nlrp3 (Mmu)
- si:dkeyp-77c4.1 (si:dkeyp-77c4.1): implicated via orthology, IEA based on NLRP3 (Hsa)
- si:dkey-121n8.5 (si:dkey-121n8.5): implicated via orthology, IEA based on NLRP3 (Hsa), Nlrp3 (Mmu)
- nlrc8 (NLR family CARD domain containing 8): implicated via orthology, IEA based on NLRP3 (Hsa), Nlrp3 (Mmu)
- nlrc7 (NLR family CARD domain containing 7): implicated via orthology, IEA based on NLRP3 (Hsa), Nlrp3 (Mmu)
- si:ch211-181d7.2 (si:ch211-181d7.2): implicated via orthology, IEA based on NLRP3 (Hsa), Nlrp3 (Mmu)
- si:dkey-23k10.2 (si:dkey-23k10.2): implicated via orthology, IEA based on NLRP3 (Hsa), Nlrp3 (Mmu)
- nlrp12l (NLR family pyrin domain containing 12-like): implicated via orthology, IEA based on NLRP3 (Hsa), Nlrp3 (Mmu)
- si:ch73-286h23.3 (si:ch73-286h23.3): implicated via orthology, IEA based on NLRP3 (Hsa), Nlrp3 (Mmu)
- si:dkey-165e24.1 (si:dkey-165e24.1): implicated via orthology, IEA based on NLRP3 (Hsa), Nlrp3 (Mmu)
- rnh1 (ribonuclease/angiogenin inhibitor 1): implicated via orthology, IEA based on NLRP3 (Hsa), Nlrp3 (Mmu)
- si:dkey-11n14.1 (si:dkey-11n14.1): implicated via orthology, IEA based on NLRP3 (Hsa), Nlrp3 (Mmu)
- si:dkey-230i18.2 (si:dkey-230i18.2): implicated via orthology, IEA based on NLRP3 (Hsa), Nlrp3 (Mmu)
- si:dkey-178j11.5 (si:dkey-178j11.5): implicated via orthology, IEA based on Nlrp3 (Mmu)
- si:ch211-76m11.3 (si:ch211-76m11.3): implicated via orthology, IEA based on NLRP3 (Hsa), Nlrp3 (Mmu)
- si:ch211-114l13.1 (si:ch211-114l13.1): implicated via orthology, IEA based on Nlrp3 (Mmu)
- si:dkey-257e4.2 (si:dkey-257e4.2): implicated via orthology, IEA based on Nlrp3 (Mmu)
- si:dkey-222h21.4 (si:dkey-222h21.4): implicated via orthology, IEA based on Nlrp3 (Mmu)
- si:dkey-71l4.3 (si:dkey-71l4.3): implicated via orthology, IEA based on NLRP3 (Hsa), Nlrp3 (Mmu)
- si:ch211-133h13.1 (si:ch211-133h13.1): implicated via orthology, IEA based on NLRP3 (Hsa), Nlrp3 (Mmu)
- si:ch73-168d20.1 (si:ch73-168d20.1): implicated via orthology, IEA based on Nlrp3 (Mmu)
- si:dkey-222h21.3 (si:dkey-222h21.3): implicated via orthology, IEA based on Nlrp3 (Mmu)
- si:ch211-232d10.1 (si:ch211-232d10.1): implicated via orthology, IEA based on Nlrp3 (Mmu)
- nlrp3l2 (NLR family pyrin domain containing 3-like 2): implicated via orthology, IEA based on NLRP3 (Hsa), Nlrp3 (Mmu)
- si:dkey-222h21.5 (si:dkey-222h21.5): implicated via orthology, IEA based on Nlrp3 (Mmu)
- si:dkey-71l4.4 (si:dkey-71l4.4): implicated via orthology, IEA based on NLRP3 (Hsa), Nlrp3 (Mmu)
- si:ch73-236c18.2 (si:ch73-236c18.2): implicated via orthology, IEA based on Nlrp3 (Mmu)
- si:ch73-50f9.4 (si:ch73-50f9.4): implicated via orthology, IEA based on Nlrp3 (Mmu)
- si:ch211-213a13.5 (si:ch211-213a13.5): implicated via orthology, IEA based on Nlrp3 (Mmu)
- nlrc9 (NLR family CARD domain containing 9): implicated via orthology, IEA based on NLRP3 (Hsa), Nlrp3 (Mmu)
- si:ch211-226o13.1 (si:ch211-226o13.1): implicated via orthology, IEA based on NLRP3 (Hsa), Nlrp3 (Mmu)
- si:ch211-187g4.1 (si:ch211-187g4.1): implicated via orthology, IEA based on NLRP3 (Hsa), Nlrp3 (Mmu)
- si:ch211-181d7.1 (si:ch211-181d7.1): implicated via orthology, IEA based on NLRP3 (Hsa), Nlrp3 (Mmu)
- si:ch211-278p9.2 (si:ch211-278p9.2): implicated via orthology, IEA based on Nlrp3 (Mmu)
- si:ch73-236c18.5 (si:ch73-236c18.5): implicated via orthology, IEA based on Nlrp3 (Mmu)
- si:ch211-15j1.1 (si:ch211-15j1.1): implicated via orthology, IEA based on Nlrp3 (Mmu)
- si:dkey-82i20.1 (si:dkey-82i20.1): implicated via orthology, IEA based on NLRP3 (Hsa), Nlrp3 (Mmu)
- si:dkey-165o8.1 (si:dkey-165o8.1): implicated via orthology, IEA based on Nlrp3 (Mmu)
- si:dkey-121n8.7 (si:dkey-121n8.7): implicated via orthology, IEA based on NLRP3 (Hsa), Nlrp3 (Mmu)
- si:ch211-197e7.1 (si:ch211-197e7.1): implicated via orthology, IEA based on Nlrp3 (Mmu)
- si:dkeyp-100h4.1 (si:dkeyp-100h4.1): implicated via orthology, IEA based on NLRP3 (Hsa), Nlrp3 (Mmu)
- si:ch211-207e19.2 (si:ch211-207e19.2): implicated via orthology, IEA based on NLRP3 (Hsa), Nlrp3 (Mmu)
- si:ch211-15j1.5 (si:ch211-15j1.5): implicated via orthology, IEA based on Nlrp3 (Mmu)
- nlrp3 (NLR family pyrin domain containing 3): implicated via orthology, IEA based on NLRP3 (Hsa), Nlrp3 (Mmu)
